Organism: Mus musculus
Source: miEAA, GO Annotations indirect mature

microRNAs (13):
mmu-miR-1192, mmu-miR-122-5p, mmu-miR-139-5p, mmu-miR-24-3p, mmu-miR-3089-5p, mmu-miR-3106-5p, mmu-miR-3475-3p, mmu-miR-3961, mmu-miR-495-3p, mmu-miR-5114, mmu-miR-5133, mmu-miR-546, mmu-miR-743b-5p

microRNA set: meiotic sister chromatid cohesion (GO:0051177)
